# NCIH1385 LUNG

Organism: Homo sapiens
Source: Enrichr library Cancer Cell Line Encyclopedia
Set type: genes highly expressed in a cancer cell line relative to other lines
Resource: https://portals.broadinstitute.org/ccle/home

Genes (610):
SBNO1, MEIOC, ROM1, CDK5R2, LOC401317, KLK15, OR51E2, LOC100506380, STXBP5L, BRAP, ADAMTS20, LOC100505533, DPP10, LRRC10B, MIR29C, LOC100128288, DEDD2, MAPK8IP2, FZD10-AS1, ZCCHC12, BTG1, PSME4, SPCS2, IGSF9B, NDST4,
CDH12, PER1, TAS2R9, MIR4500HG, CDH18, NTHL1, KCND2, HID1, VPS45, LOC100128840, RPS6KC1, JPH3, TSPYL2, STMN2, CELF3, NECAP1, DNAJC27, DHRS2, HGF, CDH7, DLL3, OS9, GABRG2, TMCC2, CALCB,
CDNF, ZBTB7C, MAPRE3, KIF26B, ADNP2, KCNF1, CEP112, IDS, DCLK1, DAPL1, PRMT8, SPTB, RCOR3, HS3ST6, AARSD1, LOC440028, BPIFC, ACSL6, LOC404266, LOC100507372, TMEM35A, ASIC2, DCLK2, DTX3, WNT4,
HMGB3, SST, YOD1, FSTL5, EXOC3L1, NKAIN2, CPS1, KSR2, MIR9-1HG, DOK6, NPHS1, MARK1, ABCB1, HMGCLL1, SYT5, EFR3B, POU4F1, SEC11C, SLC8A2, GRP, FBXO15, NCOA1, SESTD1, NDRG4, NSG2,
LOC389023, HSPA6, MAPKAPK5-AS1, DCTN1, FRY-AS1, DGKB, ZNF10, MS4A8, SUSD4, RTN1, DDC, LOH12CR2, NKAIN1, FLJ21369, SGCZ, BRDT, EFNB3, LOC647946, KRTAP4-1, LRRN3, RNF103, FAM13A, HGC6.3, EPC1, ASB15,
ECEL1, SERPINI1, RNF19A, TBX10, KCNT2, KRAS, SLC67A2, PPP1R12B, KDM1B, HEPACAM2, C2orf15, SI, SRPK3, LOC643201, TCERG1L, IRGQ, RNF139, XK, RPRM, ZNF34, SERGEF, CHRM3, RAPGEF4, ZNF669, CADM2,
HOXB3, LOC100507495, MIA3, GUCY1B2, CTIF, AOC3, HS3ST2, MIDEAS, BTBD8, LOC100505487, RHOB, NEB, PPARGC1A, ICA1L, RNF10, BMPR1B, USP30, NOL4, S100Z, ST18, TMEM63C, GPRASP1, ACTA1, GPAT4, CIART,
GALNT8, RAB9B, KIF1A, RAB3GAP2, CXXC4, SCN2A, VWA5A, FGF14, CDC42, SPATA2, PCBP3, PCDH17, UNC80, CPNE4, CALY, GNG3, AOC2, ETV3, SNAP25, MPP2, NEFL, SPAG6, LOC100505576, PLD3, ATXN7L1,
TATDN3, CREB5, LOC100505797, B3GALT1, SRCIN1, LOC100505832, CNGB3, STAC3, ADARB2, PAQR6, RUNDC3A, CSMD3, LOC100652952, WDR26, RND2, MYT1L, MIAT, SNAP91, SILC1, TMX4, SLC25A14, KLK4, GLDN, TMEM151B, NUFIP2,
RNFT2, CLTC-IT1, LOC645676, CNTN4, RASL10B, KCNJ6, SCRN3, FAM209A, RNF183, RIT2, LINC02210, FGF19, DTNA, TMEM196, HOXD10, KLK1, TP53BP2, LOC100652951, COL25A1, NR0B1, VN1R1, SCIN, REM2, GUCY1A1, SLC18A1,
GAP43, AMER3, PDE4C, POU6F2, IPO9, KRTAP17-1, SNX11, ZNF821, NUDT17, LOC728613, TMEM8B, RPRD2, ASIC3, CACNA2D1, RAI2, ZNF467, TIPARP-AS1, CLSTN3, ADGRV1, HOXD9, PEX5L, TRAPPC9, MARCHF1, SPHKAP, GOLGA2P5,
LOC100505930, VAMP2, AP3B2, ACTN2, KCNB2, DCAF12L2, LOC151121, FAM81B, RFPL3, PMF1, RIMS2, BICRA, RFPL1S, RGS9BP, PCDHB9, LOC100506108, NEFM, LOC285819, MYT1, SPPL3, CGA, RAB39A, ELAVL3, YPEL4, LIN7B,
TAS2R10, GUSBP5, SYT2, TAS2R8, SYN1, RIMBP2, KLHL41, FGF12, SYT1, HDAC5, POU4F2, SYT13, DUSP12, PAFAH1B2, TAF5L, PRDM4, MT3, ZC3H11A, GPATCH8, CTNNA2, RTBDN, ZNF24, SULT4A1, LOC100506606, MDH1B,
SNRPE, ARID4B, LOC100131655, FAM3B, NCAN, TMEM59L, TRIB1, MAD1L1, LHFPL5, LOC100506929, LSAMP, FRRS1L, TMEM120B, CPT1C, MEOX2, H3-3B, HCN3, CACNA1D, CRYBA2, ARC, CPLX1, PPFIA2, CDH19, HOXB9, SCNN1B,
LOC100507278, PTPRN, SCG2, SPATA17, APLP1, HOXD11, LOC100507043, CLVS1, PCSK1, RPH3AL, RET, SLC25A44, RGS11, FAM163A, MARCHF11, SLC35B1, KHDRBS2, SNAP47, FECH, LOC285423, IKZF4, ATCAY, NAT16, SLCO1A2, CBLN2,
DCUN1D5, EPHA5, ENPP2, SCG3, LOC100505760, SLC5A7, LNPK, CNTNAP5, GPR162, PCDHAC1, ST8SIA3, ADIPOR1, GABRR1, CLIP3, UNC79, GRIK5, CD8A, KIF25, ZZEF1, C2orf81, HSD17B14, SKAP1, ATP1A3, LGSN, SPATA6L,
NPLOC4, ZNF281, RC3H1, TFAP2D, NTNG2, ELAVL4, GRID2, KCNK3, EXOC8, CHGA, ASXL3, SRRM5, CAMK2B, CPLX2, SFTA3, CNTN1, GALNT13, CSTL1, NXPH4, GABRG3, SV2B, SPAG5-AS1, RUNDC3B, POU2F1, CHADL,
VGF, CLDN5, GABRB3, FBXL14, ZNF414, DDIT3, KCNA4, MAP3K2, MAPK8IP1, MIR7-3HG, NKX2-1-AS1, HLF, LOC100506480, PLD2, NSF, CES4A, SVOP, GRM8, PI4KB, KCNH3, LIM2, MLXIP, BAALC, COL22A1, ITIH4,
CAMKK1, POLR2J4, CORO6, CPA2, SDE2, IGSF21, NPHS2, LRRC4C, PCNX2, RGS7, RUNDC1, TRIM67, SLC4A5, GPR83, MAB21L4, KCNH7, LOC100130705, RAMP2, GRM5, MNT, NRXN1, GDF9, LYRM9, VMO1, SLC4A8,
FRS2, ERBB4, ACTL6B, RASD1, SYP, MTCL3, CEACAM5, KIF5C, BAALC-AS2, NECAB2, PCSK1N, TMEM270, MAFG, ANGPT2, CALCA, HECTD4, ASB16, LOC170425, HOXB8, XCL1, VCF1, CA11, FBLN7, LOC440173, LMTK2,
SLC7A14, LOC100144602, NEBL, KANSL2, C20orf203, GRIA2, INSM1, CXCL13, LOC100505536, SHC2, JUND, DUSP26, RFPL3S, CCNP, ABCC8, ASTN1, LOC643072, LOC400794, ABR, FGF14-IT1, HOXB5, LOC386597, FHDC1, CCDC148, ULK1,
SUCO, OTP, TREML3P, NYAP1, PCDHA9, YBX2, STMN4, PSMB6, DGKG, KCNJ3, PPP2R5A, FEV, CFHR5, SYT11, SEZ6L2, UCN3, ATG9B, CA4, SCAMP5, PCDHAC2, MFSD11, SEPTIN3, CELF4, CRHBP, DCTN2,
LOC100505525, ILDR2, ADGRL3, SGIP1, LOC100506974, CHGB, CSRNP3, PCDHA5, SNCG, LOC145837, ZDHHC17, YPEL5, LINC01963, RALYL, NEFH, SLC26A10P, RBM11, LOC284751, XKR4, DUSP8, GALNTL5, CCDC178, IPCEF1, SYT4, RP1-177G6.2,
KCNJ2-AS1, DRC12, CA10, LSAMP-AS1, MAPK10, SMYD3, SCN1A, MTMR7, MPP3, SPMIP6, LOC100292680, SERPINB8, SKP1, GABRB2, LOC100506274, VPS37D, GPM6A, LRRC66, ONECUT2, KDM6B, TGM3, COL9A1, SCN3A, SOX11, SIAH3,
LAMC3, PCDH9, RBM20, MOV10L1, CDK5R1, JPH4, SEC61A2, XPR1, NAXE, TP53INP2
